Organism: Schizosaccharomyces pombe
Source: PomBase single-locus phenotype annotations

Genes whose perturbation gives this phenotype (5):
- atg14 (protein Atg14): atg14delta (deletion, microscopy) PMID:31941401
- atg38 (protein Atg38): atg38delta (deletion, microscopy) PMID:31941401
- bhd1 (folliculin bhd1): bhd1delta (deletion, microscopy) PMID:34805795
- fnp1 (folliculin complex subunit fnp1): fnp1delta (deletion, microscopy) PMID:34805795
- vps1 (dynamin family protein Vps1): vps1delta (deletion, microscopy) PMID:19643199

Phenotype: normal vacuole size during vegetative growth
A physical cellular phenotype observed in the vegetative growth phase of the life cycle in which the size of the fungal-type vacuole is normal (i.e. indistinguishable from wild type)..
Identifier: FYPO:0006266
Synonyms: normal vacuolar size during vegetative growth
Parent terms: is a normal subcellular component during vegetative growth
